Organism: Homo sapiens
Source: Harmonizome dataset ENCODE Transcription Factor Binding Site Profiles (part 1 of 3)
Set type: transcription factor binding site profile
Association: gene-transcription factor binding site profile associations by binding of transcription factor near transcription start site of gene in cell line
Measurement: transcription factor DNA-binding by ChIP-seq

Genes (6488):
AAGAB, AAK1, AAMDC, AAMP, AAR2, AARD, AARS1, AARS2, AARSD1, AASDH, AASDHPPT, AATF, ABCA10, ABCA11P, ABCA15P, ABCA17P, ABCA3, ABCA5, ABCB10, ABCB6, ABCB8, ABCC10, ABCC13, ABCC5, ABCE1,
ABCF2, ABCF3, ABCG2, ABHD10, ABHD11, ABHD12, ABHD14A, ABHD14A-ACY1, ABHD14B, ABHD17B, ABHD18, ABHD5, ABI1, ABITRAM, ABRACL, ABRAXAS1, ABT1, ABTB2, ACACA, ACAD10, ACAD9, ACADM, ACADSB, ACAP3, ACAT1,
ACAT2, ACBD3, ACBD4, ACBD5, ACBD6, ACCS, ACLY, ACO2, ACOT13, ACOT4, ACOT7, ACOX3, ACP1, ACTG1, ACTL10, ACTL6A, ACTMAP, ACTN4, ACTR10, ACTR2, ACTR3, ACTR3B, ACTR5, ACTR6, ACY1,
ACY3, ACYP2, ADAM21P1, ADAM22, ADAM32, ADAM8, ADAM9, ADAMTS12, ADAMTS17, ADAMTS19, ADAMTSL2, ADAR, ADARB2-AS1, ADAT2, ADCK1, ADCK5, ADCY4, ADGRA3, ADGRE2, ADGRE5, ADGRF2P, ADGRF3, ADGRF4, ADGRG6, ADGRL1,
ADGRV1, ADH5, ADIPOR2, ADIRF, ADISSP, ADK, ADNP, ADO, ADORA2B, ADPGK, ADPRH, ADPRM, ADPRS, ADRA2B, ADSL, ADSS2, AEBP2, AEN, AFAP1L1, AFF1, AFF4, AFG1L, AFG2A, AFG2B, AFG3L1P,
AFG3L2, AFMID, AFTPH, AGAP3, AGBL3, AGGF1, AGK, AGL, AGMAT, AGO2, AGO3, AGPAT3, AGPAT5, AGTPBP1, AHCTF1, AHCYL2, AHDC1, AHI1, AHI1-DT, AHSA1, AIDA, AIFM1, AIG1, AIMP1, AIMP2,
AIRIM, AJUBA, AK2, AK7, AKAP1, AKAP10, AKAP11, AKAP8, AKAP8L, AKAP9, AKIRIN2, AKR1A1, AKT1S1, AKT2, AKTIP, ALCAM, ALDH18A1, ALDH1B1, ALDH3A2, ALDH4A1, ALDH5A1, ALDH6A1, ALDH7A1, ALDOC, ALG1,
ALG10, ALG10B, ALG11, ALG13, ALG14, ALG2, ALG3, ALG5, ALG8, ALKBH1, ALKBH2, ALKBH4, ALKBH6, ALKBH7, ALKBH8, ALMS1, ALOXE3, ALS2, AMACR, AMD1, AMER1, AMIGO2, AMPD2, AMZ2, AMZ2P1,
ANAPC1, ANAPC10, ANAPC13, ANAPC15, ANAPC16, ANAPC2, ANAPC4, ANAPC5, ANAPC7, ANGEL1, ANGEL2, ANGPTL5, ANKAR, ANKEF1, ANKHD1, ANKHD1-EIF4EBP3, ANKIB1, ANKMY2, ANKRA2, ANKRD11, ANKRD12, ANKRD16, ANKRD17, ANKRD18A, ANKRD18B,
ANKRD18DP, ANKRD2, ANKRD28, ANKRD29, ANKRD31, ANKRD34C, ANKRD36, ANKRD36BP2, ANKRD37, ANKRD39, ANKRD40, ANKRD40CL, ANKRD42, ANKRD46, ANKRD50, ANKS1A, ANKS3, ANO6, ANP32A, ANP32B, ANP32E, ANXA4, ANXA7, AOPEP, AP1AR,
AP1G1, AP1S2, AP1S3, AP3D1, AP3M1, AP3M2, AP3S1, AP3S2, AP4B1, AP4M1, AP4S1, AP5M1, AP5S1, APAF1, APBA3, APBB3, APEH, APEX1, API5, APIP, APMAP, APOL1, APOL2, APOM, APOO,
APP, APRT, AQP11, AQR, ARB2A, AREG, AREL1, ARF4, ARF6, ARFGEF2, ARFIP1, ARFIP2, ARFRP1, ARG2, ARHGAP1, ARHGAP10, ARHGAP11A, ARHGAP11B, ARHGAP19, ARHGAP19-SLIT1, ARHGAP5, ARHGAP5-AS1, ARHGDIA, ARHGEF1, ARHGEF17,
ARHGEF19, ARID1A, ARID2, ARID3A, ARID4A, ARIH1, ARK2C, ARL1, ARL14EP, ARL17A, ARL2BP, ARL3, ARL4A, ARL5A, ARL6, ARL6IP1, ARL6IP6, ARMC10, ARMC3, ARMC5, ARMC6, ARMC8, ARMCX5, ARMCX5-GPRASP2, ARPC1A,
ARPC3, ARPC5L, ARPP19, ARRB1, ARRB2, ARRDC2, ARRDC3, ARRDC4, ARSG, ARV1, ASAH1, ASAP1, ASB13, ASB7, ASB9, ASCC1, ASCC3, ASCL2, ASF1A, ASF1B, ASH1L, ASIC1, ASNS, ASNSD1, ASPH,
ASPSCR1, ASTE1, ASXL1, ASXL2, ATAD1, ATAD2B, ATAD3A, ATAD3B, ATF1, ATF2, ATF4, ATF5, ATF6, ATF7, ATF7IP, ATF7IP2, ATG10, ATG12, ATG2A, ATG3, ATG4C, ATG5, ATG7, ATIC, ATL1,
ATL2, ATL3, ATM, ATOSB, ATOX1, ATP12A, ATP13A1, ATP13A2, ATP1A1, ATP1A1-AS1, ATP1B3, ATP23, ATP2A2, ATP5F1B, ATP5F1C, ATP5F1E, ATP5IF1, ATP5MC1, ATP5MC2, ATP5MC3, ATP5ME, ATP5MF, ATP5MF-PTCD1, ATP5MG, ATP5MJ,
ATP5MK, ATP5PB, ATP5PF, ATP6V0A1, ATP6V0A2, ATP6V0B, ATP6V0D1, ATP6V0E1, ATP6V0E2, ATP6V1A, ATP6V1C1, ATP6V1D, ATP6V1G1, ATP6V1H, ATP7A, ATP7B, ATP8A1, ATP8B1, ATPAF2, ATPSCKMT, ATR, ATRIP, ATXN10, ATXN2, ATXN2L,
ATXN3, ATXN7L2, ATXN7L3, ATXN7L3B, AUNIP, AUP1, AURKA, AURKAIP1, AVEN, AVL9, AVPI1, AXDND1, AXIN1, AZI2, AZIN1, B3GALNT1, B3GALNT2, B3GALT4, B3GALT6, B3GAT2, B3GAT3, B3GNT1, B4GALT2, B4GALT4, B9D1,
BABAM2, BAG1, BAG2, BAG5, BAGE, BAGE2, BAGE3, BAGE4, BAGE5, BANF1, BANP, BAP1, BARD1, BARHL1, BAX, BAZ1A, BAZ1B, BBOF1, BBS5, BBS9, BCAM, BCAP29, BCAS3, BCAT2, BCCIP,
BCDIN3D, BCKDHA, BCL11B, BCL2L11, BCL2L12, BCL2L13, BCL3, BCL7B, BCL7C, BCL9L, BCLAF1, BCRP2, BCS1L, BDNF-AS, BDP1, BEND6, BET1, BEX1, BEX2, BEX3, BFAR, BHLHE40, BHLHE41, BICD1, BICDL1,
BICDL3P, BIRC3, BIRC5, BIRC6, BKGD, BLCAP, BLM, BLMH, BLOC1S3, BLOC1S4, BLOC1S6, BLTP2, BLVRB, BLZF1, BMPR1A, BMS1, BNIP1, BNIP5, BOC, BOD1, BOD1L1, BOLA1, BOLA2, BOLA2B, BORA,
BORCS5, BORCS7, BORCS7-ASMT, BPHL, BPNT1, BPNT2, BPTF, BRAP, BRCA2, BRCC3, BRD10, BRD8, BRD9, BRICD5, BRIX1, BRK1, BRME1, BRMS1L, BROX, BRPF1, BRWD1, BRWD1-AS1, BSG, BTAF1, BTBD1,
BTBD10, BTBD19, BTBD3, BTC, BTD, BTF3, BTF3L4, BTG1, BTN2A1, BTN3A2, BUB1B, BUB3, BUD13, BUD23, BUD31, BYSL, BZW1, BZW2, C10orf88, C10orf95, C11ORF48, C15orf40, C15orf61, C16orf46, C16orf86,
C16orf89, C16orf95, C17orf75, C18ORF21, C18orf32, C19orf12, C19orf33, C19orf44, C19orf48P, C19orf53, C19orf73, C1D, C1GALT1, C1GALT1C1, C1orf122, C1orf174, C1orf198, C1orf216, C1orf35, C1orf53, C1QBP, C1QTNF2, C1QTNF6, C22orf39, C22orf46P,
C2CD2, C2CD2L, C2CD3, C2CD4A, C2CD5, C2orf15, C2orf42, C2orf76, C3orf38, C3orf52, C3orf80, C4orf36, C4orf46, C5AR2, C5orf15, C5orf22, C5orf24, C5orf63, C6orf120, C6orf141, C6orf52, C6orf89, C7orf25, C7orf57, C8orf33,
C8orf44, C8orf44-SGK3, C8orf82, C9orf163, C9orf40, C9orf43, C9orf72, C9orf78, C9orf85, CA12, CA2, CA5B, CA5BP1, CAAP1, CAB39, CAB39L, CABIN1, CACNA1S, CACNB3, CACUL1, CACYBP, CAD, CADM4, CADPS, CADPS2,
CAGE1, CALB1, CALCOCO1, CALHM2, CALHM6, CALM1, CALM2, CALM3, CALR, CALR3, CALU, CAMK1D, CAMK2D, CAMKK1, CAMKK2, CAMKMT, CAMLG, CAMSAP2, CAMTA1, CAMTA2, CAND1, CANX, CAP2, CAPN10, CAPN13,
CAPN7, CAPRIN1, CAPRIN2, CAPZA1, CAPZA2, CARF, CARHSP1, CARMIL1, CARNMT1, CARS2, CASC2, CASC3, CASD1, CASP7, CASP8, CASP9, CAT, CATSPER2P1, CATSPERD, CATSPERE, CATSPERG, CAV2, CAVIN1, CBLL1, CBR3,
CBX1, CBX3, CBX3P2, CBX5, CC2D1A, CC2D1B, CC2D2B, CCAR1, CCAR2, CCDC107, CCDC110, CCDC112, CCDC12, CCDC122, CCDC124, CCDC126, CCDC137, CCDC138, CCDC146, CCDC148, CCDC15, CCDC157, CCDC159, CCDC163, CCDC171,
CCDC174, CCDC180, CCDC186, CCDC191, CCDC34, CCDC40, CCDC47, CCDC51, CCDC57, CCDC59, CCDC6, CCDC61, CCDC71L, CCDC77, CCDC78, CCDC85B, CCDC85C, CCDC86, CCDC88A, CCDC88C, CCDC9, CCDC90B, CCDC97, CCER1, CCM2,
CCN1, CCN3, CCNA2, CCNB1, CCNB1IP1, CCND1, CCNDBP1, CCNE2, CCNF, CCNG2, CCNH, CCNI, CCNJ, CCNK, CCNL1, CCNT1, CCNT2, CCPG1, CCR10, CCSER1, CCT2, CCT3, CCT4, CCT5, CCT6A,
CCT6A2P, CCT6A3P, CCT7, CCT8, CD164, CD300C, CD320, CD44, CD46, CD47, CD55, CD63, CD8A, CDADC1, CDC123, CDC16, CDC26, CDC27, CDC34, CDC37, CDC37L1, CDC40, CDC42, CDC42EP1, CDC42EP4,
CDC42SE2, CDC50A, CDC50B, CDC7, CDC73, CDCA2, CDCA3, CDCA4, CDCA8, CDK10, CDK11A, CDK11B, CDK13, CDK17, CDK19, CDK20, CDK4, CDK5R1, CDK5RAP1, CDK5RAP3, CDK8, CDKL1, CDKL2, CDKL3, CDNF,
CDPF1, CDRT15, CDS1, CDV3, CDYL2, CEBPB, CEBPD, CEBPG, CEBPZ, CELF1, CELF6, CELSR3, CEMP1, CENATAC, CENPB, CENPBD1P, CENPF, CENPH, CENPL, CENPM, CENPN, CENPO, CENPP, CENPT, CENPU,
CEP104, CEP120, CEP126, CEP131, CEP135, CEP152, CEP170, CEP192, CEP20, CEP250, CEP290, CEP350, CEP41, CEP43, CEP44, CEP57L1, CEP63, CEP68, CEP76, CEP78, CEP83, CEP85, CEP95, CEP97, CEPT1,
CERK, CERS6, CERT1, CES2, CETN3, CFAP20, CFAP210, CFAP251, CFAP298, CFAP410, CFAP418, CFAP57, CFAP61, CFAP69, CFAP74, CFAP90, CFDP1, CFL1P1, CGAS, CGGBP1, CGREF1, CGRRF1, CHAC2, CHAF1A, CHCHD1,
CHCHD2, CHCHD3, CHCHD4, CHCHD6, CHCHD7, CHD1L, CHD3, CHD4, CHD6, CHD9, CHDH, CHEK1, CHEK2, CHERP, CHFR, CHIC2, CHKA, CHMP1B, CHMP2B, CHMP3, CHMP4A, CHMP5, CHN1, CHP1, CHPF,
CHPT1, CHRAC1, CHRNA5, CHRNE, CHST10, CHST12, CHSY1, CHTF8, CHTOP, CHUK, CHURC1, CHURC1-FNTB, CIAO1, CIAO2A, CIAO2B, CIAO3, CIAPIN1, CIART, CIB3, CILK1, CIP2A, CIPC, CIRBP, CIRBP-AS1, CIRSR,
CISD1, CISD2, CITED2, CKAP5, CKB, CKLF, CKLF-CMTM1, CKMT1A, CKMT1B, CKS1B, CKS2, CLASP1, CLASP2, CLC, CLCC1, CLCN2, CLCN3, CLCN6, CLDN12, CLDN3, CLDN4, CLEC11A, CLEC4C, CLHC1, CLIC4,
CLINT1, CLK1, CLK2, CLK4, CLN3, CLN5, CLN6, CLN8, CLNS1A, CLP1, CLPB, CLPX, CLSTN1, CLTA, CLTC, CLUH, CLXN, CMC1, CMC2, CMC4, CMSS1, CMTM3, CMTM4, CMTR1, CMTR2,
CNBP, CNDP2, CNIH1, CNIH3, CNNM1, CNNM2, CNNM4, CNOT1, CNOT10, CNOT11, CNOT12, CNOT2, CNOT4, CNOT6, CNOT7, CNOT8, CNOT9, CNPY2, CNPY3, CNST, CNTD1, COA1, COA3, COA4, COA5,
COA6, COA7, COA8, COBLL1, COG2, COG4, COG5, COG8, COIL, COL18A1, COL5A3, COL6A4P1, COMMD10, COMMD2, COMMD3, COMMD3-BMI1, COMMD6, COMMD9, COMTD1, COP1, COPB2, COPE, COPS2, COPS3, COPS4,
COPS7A, COPS7B, COPS8, COPZ1, COPZ2, COQ10B, COQ2, COQ4, COQ6, COQ7, COQ8A, COQ9, CORO1C, COX10, COX11, COX14, COX15, COX16, COX17, COX18, COX20, COX5A, COX6C, COX7A2, COX7A2L,
COX7C, COXFA4, COXFA4L2, CPAP, CPEB2, CPEB3, CPEB4, CPLANE2, CPLX2, CPNE1, CPNE3, CPNE4, CPPED1, CPSF3, CPSF4, CPSF6, CPSF7, CPT1A, CR2, CRACR2A, CRBN, CRCP, CREB1, CREB3L2, CREB3L4,
CREBZF, CREG1, CRELD1, CREM, CRIM1, CRIP2, CRIPT, CRKL, CRLF3, CRLS1, CRNDE, CRTAP, CRY2, CRYBB2P1, CRYBG2, CRYM, CRYZ, CRYZL1, CS, CSAD, CSDE1, CSE1L, CSF1R, CSKMT, CSNK1A1,
CSNK1E, CSNK1G3, CSNK2A1, CSPP1, CST3, CST6, CSTF1, CSTF2, CSTF2T, CSTF3, CSTPP1, CT45A6, CT62, CTBP2, CTC1, CTCF, CTDNEP1, CTDP1, CTDSP1, CTDSPL, CTDSPL2, CTH, CTIF, CTNNA2, CTNNB1,
CTNNBIP1, CTNNBL1, CTNND2, CTNS, CTPS1, CTSC, CTSL, CTTN, CTU1, CTU2, CTXN1, CUL3, CUL4A, CUL5, CUL9, CUTA, CUTC, CUX1, CWC27, CXorf58, CXXC1, CXXC4, CYB561, CYB561A3, CYB561D2,
CYB5A, CYB5B, CYB5D1, CYB5D2, CYB5R4, CYBA, CYCS, CYFIP2, CYP1B1, CYP20A1, CYP2J2, CYP2R1, CYP51A1, CYRIB, CZIB, D2HGDH, DACT3, DALRD3, DANCR, DAP3, DAPL1, DARS1, DARS2, DAZAP1, DBF4,
DBI, DBIL5P, DBP, DBR1, DBX1, DCAF1, DCAF10, DCAF11, DCAF12, DCAF13, DCAF16, DCAF17, DCAF4, DCAF5, DCAF6, DCAF7, DCAF8, DCAKD, DCBLD1, DCBLD2, DCDC1, DCLRE1B, DCLRE1C, DCP1A, DCP1B,
DCPH1, DCPS, DCTD, DCTN1, DCTN4, DCTN5, DCTPP1, DCUN1D3, DCUN1D4, DCXR, DDB1, DDHD2, DDI2, DDIAS, DDIT3, DDOST, DDX1, DDX10, DDX11, DDX12P, DDX18, DDX19A, DDX20, DDX21, DDX23,
DDX24, DDX27, DDX28, DDX31, DDX39A, DDX39B, DDX3X, DDX41, DDX42, DDX43, DDX46, DDX49, DDX5, DDX50, DDX51, DDX54, DDX55, DDX56, DDX59, DDX6, DEAF1, DECR1, DEDD2, DELE1, DENND1B,
DENND2C, DENND4A, DENND4B, DENR, DEPDC1B, DEPDC5, DEPTOR, DERL2, DESI1, DET1, DFFA, DFFB, DGAT2, DGCR8, DGKE, DGKH, DGUOK, DHCR24, DHCR7, DHDDS, DHFR, DHFR2, DHODH, DHRS13, DHRS7,
DHX15, DHX29, DHX33, DHX34, DHX35, DHX36, DHX37, DHX40, DHX57, DHX9, DIABLO, DIAPH1, DICER1, DICER1-AS1, DIDO1, DIMT1, DIP2A, DIPK2A, DIRAS2, DIS3, DIS3L, DIS3L2, DISC1, DIXDC1, DKC1,
DKKL1, DLAT, DLD, DLEU1, DLG2, DLX1, DMAC1, DMAC2L, DMAP1, DMRT2, DMRTA1, DMTF1, DMXL1, DNA2, DNAAF10, DNAAF19, DNAAF2, DNAAF4-CCPG1, DNAAF5, DNAAF8, DNAH14, DNAH7, DNAI1, DNAI4, DNAJA1,
DNAJA3, DNAJB12, DNAJB9, DNAJC1, DNAJC10, DNAJC11, DNAJC14, DNAJC15, DNAJC16, DNAJC19, DNAJC2, DNAJC21, DNAJC24, DNAJC25, DNAJC25-GNG10, DNAJC27, DNAJC27-AS1, DNAJC30, DNAJC5, DNAJC5B, DNAJC7, DNAJC9, DNAJC9-AS1, DNASE2, DNLZ,
DNM1L, DNMT1, DNPEP, DNPH1, DNTTIP2, DOC2A, DOK1, DOK7, DOLK, DOP1A, DORIP1, DPAGT1, DPH1, DPH2, DPH5, DPH6, DPH7, DPM1, DPP3, DPP8, DPY19L2P3, DPY19L3, DPY19L4, DPY30, DR1,
DRAM1, DRAM2, DRC10, DRC8, DRC9, DRG1, DRG2, DROSHA, DSCAM-AS1, DSCC1, DSE, DSN1, DSP, DSTN, DSTYK, DTD1, DTD2, DTL, DTNA, DTNBP1, DTWD1, DTWD2, DTX3L, DTYMK, DUS1L,
DUS2, DUS3L, DUS4L, DUSP1, DUSP11, DUSP12, DUSP14, DUSP2, DUSP23, DUSP28, DUSP6, DUSP7, DUT, DVL1, DVL2, DXO, DYM, DYNC1I2, DYNC1LI1, DYNC2H1, DYNC2I1, DYNC2I2, DYNC2LI1, DYNLL1, DYNLRB2,
DYNLT1, DYNLT2, DYNLT3, DYNLT4, DYRK1B, DYRK3, DZANK1, DZIP3, E2F3, E2F4, E2F5, E2F7, E2F8, E4F1, EAF2, EARS2, EBAG9, EBNA1BP2, EBPL, ECD, ECE2, ECH1, ECHDC1, ECSIT, EDEM2,
EDEM3, EDN1, EDN2, EDRF1, EEA1, EED, EEF1A1, EEF1A2, EEF1AKMT1, EEF1AKMT2, EEF1AKMT3, EEF1B2, EEF1D, EEF1E1, EEF1E1-BLOC1S5, EEF1G, EEF2, EEF2K, EEFSEC, EEPD1, EFCAB11, EFCAB7, EFEMP1, EFHC1, EFL1,
EFTUD2, EGLN2, EGR3, EHD1, EHD4, EI24, EID1, EID2, EID2B, EIF1, EIF1AD, EIF1AX, EIF2A, EIF2AK1, EIF2AK3, EIF2B1, EIF2B3, EIF2B4, EIF2B5, EIF2D, EIF2S1, EIF2S2, EIF2S3, EIF3A, EIF3B,
EIF3CL, EIF3D, EIF3E, EIF3G, EIF3H, EIF3I, EIF3J, EIF3K, EIF3L, EIF3M, EIF4A1, EIF4A2, EIF4A3, EIF4B, EIF4E, EIF4E2, EIF4E3, EIF4EBP1, EIF4EBP3, EIF4ENIF1, EIF4G1, EIF4G2, EIF4G3, EIF4H, EIF5,
EIF5A, EIF5A2, EIF5B, EIF6, ELAC2, ELAPOR2, ELAVL3, ELK1, ELK4, ELL3, ELMO3, ELOA, ELOC, ELOVL1, ELOVL7, ELP1, ELP2, ELP3, ELP5, ELP6, EMC1, EMC2, EMC4, EMC7, EMC9,
EME1, EME2, EMG1, EML3, EML4, EML5, EML6, EMSY, ENAH, ENKD1, ENKUR, ENO1, ENO1-AS1, ENO3, ENOPH1, ENOSF1, ENPP5, ENTPD3-AS1, ENTPD5, ENTR1, ENTREP1, ENY2, EOGT, EOLA1, EOLA2,
EP400P1, EPB41, EPB41L4A, EPB41L4A-AS1, EPB41L4B, EPC1, EPC2, EPCAM, EPCIP-AS1, EPHA3, EPHA4, EPHA6, EPM2A, EPM2AIP1, EPN3, EPOP, EPRS1, EPS15, EPS15L1, EPS8, EPS8L2, ERAL1, ERAP1, ERBB3, ERBIN,
ERC1, ERCC1, ERCC4, ERCC5, ERCC6, ERCC6L, ERCC6L2, ERCC6L2-AS1, ERCC8, ERG28, ERGIC2, ERH, ERI1, ERI2, ERI3, ERICH6, ERLIN1, ERLIN2, ERMARD, ERMP1, ERN1, ERP29, ERRFI1, ESCO1, ESD,
ESF1, ESM1, ESR2, ESRP1, ESRP2, ESS2, ESYT3, ETF1, ETFDH, ETNK1, ETNPPL, ETS2, ETV3, ETV6, EVPL, EVPLL, EXD1, EXD2, EXOC3, EXOC3-AS1, EXOC3L1, EXOC4, EXOC5, EXOC8, EXOG,
EXOSC2, EXOSC3, EXOSC5, EXOSC6, EXOSC7, EXOSC8, EXOSC9, EXPH5, EXTL2, EYA3, EZH1, EZH2, F5, FAABTP, FAAH, FABP5, FADD, FAF1, FAH, FAHD1, FAIM, FAM110B, FAM111A, FAM114A2, FAM117B,
FAM120A, FAM120AOS, FAM120B, FAM120C, FAM124A, FAM133B, FAM149B1, FAM161A, FAM161B, FAM162A, FAM168A, FAM174B, FAM174C, FAM177A1, FAM185A, FAM201A, FAM20B, FAM20C, FAM216A, FAM218A, FAM219A, FAM220A, FAM221A, FAM227B, FAM229B,
FAM234A, FAM24A, FAM24B, FAM24B-CUZD1, FAM3C, FAM89B, FAN1, FANCA, FANCB, FANCF, FANCG, FANCI, FANCL, FANCM, FAR1, FARS2, FARSA, FARSB, FASN, FASTKD1, FASTKD2, FASTKD3, FASTKD4, FASTKD5, FAT4,
FAU, FBF1, FBH1, FBL, FBP1, FBXL13, FBXL17, FBXL18, FBXL19, FBXL19-AS1, FBXL4, FBXL5, FBXO22, FBXO25, FBXO28, FBXO31, FBXO33, FBXO36, FBXO38, FBXO4, FBXO42, FBXO45, FBXO5, FBXO8, FBXW2,
FBXW7, FBXW8, FBXW9, FCF1, FCHSD2, FDX2, FEM1A, FEM1B, FEM1C, FEN1, FER1L4, FERMT1, FERMT2, FERRY3, FFAR2, FGD6, FGF12, FGFBP3, FGFR1OP2, FH, FHIT, FIBP, FIGNL1, FIMP1, FIS1,
FITM2, FJX1, FKBP10, FKBP11, FKBP15, FKBP1A, FKBP1A-SDCBP2, FKBP3, FKBP4, FKBP5, FKBP7, FKBP9, FKTN, FLJ13224, FLJ21408, FLJ37035, FLJ42351, FLT3, FLVCR1, FLVCR1-DT, FMC1, FMN1, FMR1, FNBP4, FNDC3A,
FNDC3B, FNIP1, FNTB, FOSL2, FOXA3, FOXJ3, FOXK1, FOXK2, FOXM1, FOXN2, FOXO3, FOXP1, FOXP4, FOXRED2, FPGS, FRA10AC1, FRAT1, FRAT2, FREM1, FRMD6-AS1, FSAF1, FSD1, FSIP2, FTCDNL1, FTL,
FTO, FTSJ1, FTSJ3, FTX, FUBP1, FUCA2, FUNDC2, FUS, FUT2BP, FUT4, FUT8, FUT9, FXN, FYTTD1, FZD1, FZD4, FZD5, FZD7, FZD8, G2E3, G3BP1, G3BP2, G6PC3, GAB2, GABARAP,
GABPA, GABPB1, GABPB1-IT1, GABPB2, GADD45A, GADD45GIP1, GALE, GALK2, GALNS, GALNT18, GALNT2, GALNT3, GALNT6, GALNT7, GALT, GAMT, GANC, GAR1, GARS1, GART, GAS2L3, GAS5, GATC, GATD3, GATM,
GBA1, GBA1LP, GBE1, GBX2, GCA, GCAT, GCDH, GCFC2, GCLC, GCLM, GCN1, GCSH, GDAP1, GDAP2, GDF11, GDF9, GDI2, GDPD4, GEMIN2, GEMIN4, GEMIN5, GEMIN6, GEMIN7, GEMIN8, GEMIN8P4,
GET4, GFM1, GFM2, GFOD1, GFPT1, GFRA1, GGA2, GGA3, GGACT, GGCT, GGCX, GGH, GGNBP2, GHITM, GHR, GID4, GID8, GIGYF2, GIN1, GINM1, GINS1, GIPC1, GJD3, GK5, GLCCI1,
GLCE, GLG1, GLIPR1L1, GLIPR1L2, GLMN, GLO1, GLOD4, GLOD5, GLRA3, GLRX2, GLRX5, GLS, GLT8D1, GLTPD2, GLUD1, GLUD2, GLUL, GLYR1, GM2A, GMCL1, GMDS, GMEB2, GMNN, GMPS, GNA13,
GNB1, GNB1L, GNB4, GNG12, GNL2, GNL3, GNL3L, GNPAT, GNPDA1, GNPNAT1, GNPTAB, GOLGA1, GOLGA3, GOLGA4, GOLGA5, GOLGA7B, GOLIM4, GOLPH3L, GOLT1A, GOLT1B, GOPC, GORAB, GORASP2, GOSR1, GOSR2,
GOT2, GPALPP1, GPAM, GPAT3, GPATCH11, GPATCH2, GPATCH2L, GPATCH4, GPBP1, GPBP1L1, GPCPD1, GPD1, GPD1L, GPD2, GPHN, GPHRA, GPHRB, GPN3, GPR135, GPR137C, GPR150, GPR153, GPR157, GPR176, GPR180,
GPR27, GPR37, GPR52, GPR88, GPRC5A, GPRC5B, GPRC5C, GPRIN1, GPT2, GRB14, GREB1, GRHL2, GRHPR, GRK3, GRK4, GRK6, GRPEL1, GRPEL2, GRSF1, GRWD1, GSK3A, GSPT1, GSS, GSTCD, GSTO1,
GSTP1, GTF2A1, GTF2B, GTF2F2, GTF2H1, GTF2H3, GTF2I, GTF2IRD2, GTF2IRD2B, GTF3A, GTF3C2, GTF3C3, GTF3C4, GTF3C6, GTPBP10, GTPBP2, GTPBP4, GTPBP8, GUCA2B, GUCD1, GUCY1A1, GUF1, GUK1, GULP1, GUSB,
GUSBP1, GUSBP11, GUSBP4, GUSBP5, GXYLT1, GYG1, GYPC, GYS1, H1-3, H1-5, H2AC11, H2AC12, H2AC13, H2AC14, H2AC15, H2AC16, H2AC18, H2AC19, H2AC25, H2AC8, H2AJ, H2AX, H2AZ1, H2AZ2, H2BC10,
H2BC11, H2BC12, H2BC13, H2BC14, H2BC15, H2BC20P, H2BC26, H2BC3, H2BC8, H2BC9, H3C1, H3C10, H3C14, H3C15, H3C3, H3C7, H3C8, H4C1, H4C11, H4C12, H4C14, H4C15, H4C16, H4C2, H4C3,
H4C5, H4C8, H6PD, HABP2, HACD1, HACD2, HACD3, HACE1, HACL1, HACL2, HADH, HAGH, HAGHL, HAPSTR1, HARS1, HARS2, HASPIN, HAUS2, HAUS3, HAUS4, HAUS7, HAUS8, HAX1, HBP1, HBQ1,
HBS1L, HCFC1, HCFC1R1, HCFC2, HCG11, HCG18, HCG25, HCG4, HCN1, HCST, HDAC2, HDAC4, HDAC6, HDAC7, HDDC2, HDDC3, HDGF, HDHD2, HDHD5-AS1, HDLBP, HEATR1, HEATR3, HEATR5A, HEATR5B, HEATR6,
HEBP2, HECTD1, HECTD2, HECTD3, HELB, HELQ, HELZ, HEMK2, HENMT1, HERC1, HERC3, HERC4, HERPUD1, HERPUD2, HES1, HES3, HES4, HES6, HEXA, HEXA-AS1, HEXB, HEXD, HEXIM1, HIBADH, HIBCH

Gene list: MYC_MCF-7_hg19_3
